Gene list: RRP1B
Species: Homo sapiens
Database: Harmonizome dataset Pathway Commons Protein-Protein Interactions
Description: ribosomal RNA processing 1B.  (NCBI Entrez Gene Database, 23076)
Link: http://www.ncbi.nlm.nih.gov/gene/23076
Set type: interacting protein
Association: protein-protein associations from low-throughput or high-throughput protein-protein interaction data
Measurement: association by data aggregation

Genes (798):
RFC4, AHNAK2, MAPKAPK3, DNTT, ROBO3, RBBP4, PPP1R2, H1-3, KIF2A, MYH13, KALRN, CDK11A, INTS15, BCR, S100A7, PWP2, PWP1, DHX9, ETV3, PHF20, RPL6, RPS6, CCDC85B, ABCB1, MRPL14,
DYNLRB1, MRTO4, CENPV, EIF3J, RIF1, TECR, PARP1, SDF2L1, FGA, MAP3K1, TNS3, TMPO, RPLP0, RPL36AL, RPS25, SRPK3, RFX7, TP53, RPL35A, CCNL1, NPR1, TFRC, RPN1, DACT1, YBX3,
INTS13, HNRNPU, DEK, OPHN1, AKAP8, H2BC14, MAGEB10, ZSWIM9, PPP1CA, CP, MYC, H4C6, ATM, NFIL3, RPN2, ZNF687, CNOT4, NEB, HNRNPA2B1, INTS10, PHF6, PRMT1, PLEC, ACSM2B, TAF2,
POLG, MYL6B, FMR1, XRCC5, ZZEF1, VPS41, PPA2, DENND6B, DOK6, CHTOP, MATN4, BRD10, HNRNPK, IL16, RPL5, ADISSP, DENND3, SPATA31H1, DDX5, SACS, PKM, ZNF703, NKRF, CCDC137, DDX21,
HIRIP3, PDCD11, PTPN23, NAT10, HNRNPA3, TXNDC2, RPL24, SMNDC1, SEC61B, H2AZ1, H1-4, DCAF7, POLR1E, DDX3Y, CSMD2, RPS17, MKI67, ERBIN, RRP12, CCDC8, WDR5, NEFH, HNRNPC, U2AF2, EPS15L1,
BRWD1, RPL18A, CNST, ZC3HAV1, H2BC5, MCTP2, APOC1, KPNA2, RPL17, CSNK2A2, PPP1R11, EXOSC3, RPL36A, MYH14, GTF3C4, LBX2, RPS11, SHOC2, LCN12, RPL35, DDX50, FOXC2, SERPINH1, RPL10A, POLDIP3,
TRIP12, NUCLEOLIN, SNRPF, ZFP91, SRSF3, AJAP1, SMTN, CBFB, CLEC11A, IL1B, TRAP1, ANLN, SRSF4, CAPRIN1, SAP18, RCC2, SAFB2, PGAM5, URI1, PRKDC, CSNK2B, LUC7L3, TXN, CDCA2, FZR1,
TEX2, MED4, CPSF2, BUB1, EXOSC4, RPS14, SUMO1, FLNA, PSMC1, RPL29, CDK11B, MAP3K7, CDC5L, SRRM1, RPL22, EXOSC2, ABCA6, NOP56, EIF2S3, EIF3B, MTRF1, ZNF541, SLC25A3, NRIP1, SUCLG2,
DBN1, CCM2L, SERTAD3, H3C2, SNU13, TP53BP2, USP36, RPL8, ZC3H18, BRIX1, TDG, HNRNPA1, RPS16, CUL3, EP400, TPP1, RPL12, H2BC12L, EFCAB14, RPS27L, NRP1, LIMA1, LAMB1, RPS3, TMEM131L,
RRM1, SERPINB4, NKAP, SIRT7, MAGI1, RPS6KA4, GSK3B, UBR3, UBTF, LUC7L2, RAD50, H2BC7, ARID4B, CDV3, ATP5F1C, ATP5PO, PPP1R9B, MPG, WDFY3, SUPT16H, HSD17B4, PELP1, DDX47, PPP1CB, ACTB,
EPC1, FAM117B, FXR2, RUNX2, HACD3, RAB11FIP5, STAU1, FRMD6, SRSF1, ELAVL1, RUNX1, PDLIM4, LYAR, PCGF3, TMPRSS11A, RPS13, WNK4, C4A, ZNF106, ZNF512B, ALPK3, RPP30, H2AX, LAS1L, ALYREF,
PRPF19, PDE4B, TCOF1, XYLT1, SDC2, YLPM1, SH3RF1, PPP1R18, PRRC2C, SIPA1L3, MRPS22, LIMS1, FTSJ3, FARSB, ADNP, RPAP3, RPS26, KIF12, POLR3A, ARK2N, OTUD4, RPL34, SPEF2, CACNA1G, DHX58,
SETX, ILF3, GCC2, DDX18, SF3B5, RPL7, RBM39, NCCRP1, CHAF1B, SUCLG1, CEP170, FOSL2, NKAPD1, RBFOX2, RPL28, USP11, CPT1A, UQCRFS1, TENM2, POM121, TCEAL1, MYO1D, KRT9, TRAK1, EEF2,
GEMIN5, ABCA9, RAG1, EXOSC6, RBM10, PRKAR1B, PPIP5K2, CAVIN3, SENP3, CKAP4, DIMT1, PRKRA, HNRNPCL1, FBRSL1, KARS1, TPRN, SEMG2, BCLAF1, EWSR1, MACF1, MED1, CDC26, GAR1, ERVK-10, CDK1,
PPRC1, PCBP2, NCOR1, QPCTL, RPS3A, TF, ELFN1, SSR1, CYP2U1, VPS13D, LUC7L, KANK2, UBC, CNBP, SNRPD1, ARG1, NRDC, DKC1, SF3B4, SNRPC, LGALS1, LACTB, CUBN, TUBB6, MOCOS,
NOMO2, ACACA, PSIP1, TRPM1, OBSCN, APOA1, HDAC1, MYO1B, MYH9, GNL3, ANXA2, IMMT, BRD2, TUFM, RPL32, QDPR, RBMX, THEM6, COIL, FAF2, ACTC1, DIP2B, SHE, RALGAPA1, MYBBP1A,
C1QA, CNTN5, UBA52, BAIAP2L1, MIDEAS, KIAA0319, PRG4, CTR9, PPP1CC, VMAC, KIF18A, BICRA, UBN1, RPS15A, PINX1, HADHB, TRRAP, SSRP1, GTF3C3, SNRNP70, SPTBN2, RPRD2, ACACB, TUBA4A, RING1,
SLC22A11, XKRX, AIFM2, KRR1, CHLSN, SRSF5, SLC25A10, EMD, IGF2BP2, HSPA1B, RPL3, MRTFA, PRRC2A, USP48, SRRM2, U2SURP, FAM169A, LRP1B, PPP1R13L, RPL37A, MFHAS1, PREX2, DDX54, ESR1, ILF2,
IQGAP1, GAPDH, PLA2G4A, U2AF1, NOP10, SDAD1, RPL21, INTS14, CCDC86, HADHA, TUBB3, BAZ1A, PADI2, PTPN5, MED17, MYO1C, NOC3L, CNOT11, SEC11C, PLRG1, PGD, EXOSC5, CSNK2A1, FANCM, PHF5A,
SMARCA5, SACK1C, CDC42EP1, ARFGAP1, CWC15, CALCOCO2, HCFC2, HSPB1, DDX51, KHDRBS1, BAHCC1, PDS5B, MYH7B, SQSTM1, PFDN6, MKNK1, SHANK2, MRPS15, SMYD4, CCDC59, DDX1, BMS1, MAP7D1, MAPKAPK2, SUMO2,
TARBP2, MCM4, XRCC6, GTF3C2, PPP1R7, SYNE1, CLTC, ZNF740, PRR11, NPTX2, RRP15, POLRMT, MYH4, TNS2, SRSF7, LSM1, SNRPA, SCRIB, CLU, AGK, ST6GALNAC6, PLOD2, HNRNPF, ESR2, TRABD2A,
PML, H2BC12, TNR, MAST4, PTBP1, MKNK2, ZNF586, NACA, SLC25A5, MARCKSL1, SMC6, EPPK1, SNRPD2, RPL13A, RPL27A, NOLC1, SMPDL3A, FN1, TPH1, NAIP, RFC2, SFN, DHX30, NUP50, UBB,
FASTKD1, RPS2, RPL15, KRT1, ZNF354B, DIRAS2, NPM1, PITX2, HBA2, RPL7A, RFC1, EHHADH, KLF10, DDX17, RPL13, MAX, KRT16, PPP1R10, HNRNPM, PSMA3, MRGBP, ERP44, FBRS, LLPH, PKP3,
RPS9, CGN, CSF1, LOX, MAP2K3, EBNA1BP2, PIH1D1, TSR1, PRP4K, RPL14, WIPF1, TOP1, GPC4, MAZ, RBM28, PIP4K2B, ATP6V1D, CEP55, SNRPB, OBSL1, HOXB5, CDK5RAP2, POF1B, PIP4K2C, EFTUD2,
AP4B1, PSMD2, HNRNPH2, SDHA, RDX, RUVBL2, LUZP1, MYL6, AUTS2, DHX15, BCAS2, C8orf33, LARP1, UBA1, WDR36, CFAP91, DNAJB12, H1-10, GPR158, HDAC2, LRRC59, PTCD3, MUC5AC, SBNO2, HSPA1L,
HNRNPA1L2, ATAD3A, ETV6, JUP, TTR, MCF2L2, DNAH8, NUMA1, GTF3C5, RNF2, PNN, APOC3, ITGAL, TOP2A, INSM1, EXOSC10, MED12L, H1-1, MYO18A, PIP4K2A, NAV3, ZBTB18, RPA1, HOXA10, FRMPD4,
THRAP3, USP10, RPS8, PCGF5, NEBL, SQOR, MLLT1, PABPC1, AGPAT1, HSPA8, RBM14, SHROOM3, KCNG3, MAP3K5, FERMT3, KIF20B, HIRA, FUS, WDR18, STK31, PALD1, CNMD, GABRR1, C1QC, PPP1R13B,
RBFA, RSL1D1, TOP2B, ZC3H7B, SAMD9L, PIP, CCNL2, RIMS2, CLSTN1, PPP2R3B, PURA, MAP1A, RRP1, RPS4X, LGALS7B, SUB1, TNFRSF18, YAF2, CALD1, SF3B1, PPP1R9A, CROCC, ZFYVE9, PPP1R8, SRPK1,
SAP30BP, ZFR, TOX4, ADAMTS20, GSN, H3-3A, RYBP, H2AC4, RPL10, BPTF, RPL26L1, NUP98, CTBP1, PFDN2, GPATCH2, DUSP15, CCDC85C, S100A8, GRWD1, H1-2, NPC1L1, TNPO1, FZD10, NLRP1, GFPT1,
NCOR2, WDR82, SMC3, SURF6, LMTK2, RNF111, MUC3A, SDF4, POLR2E, DPM1, DDX24, AHNAK, PSMD12, IGKC, EIF5B, SMN2, ZBTB40, RFC5, RPL19, RPS18, MAPK14, RPS21, SRSF2, TBL2, RPL23,
ZNF638, DYNC1LI1, ZFHX3, ARID5B, KMT2A, ABRA, DDX3X, RBM34, FBL, PURB, NOP2, HNRNPR, ABCA1, PLEKHH1, RPS23, SYNCRIP, EXOSC1, ABCF1, PDRG1, HAGHL, MYH7, TTC21B, JUN, CSE1L, CFL1,
GTPBP1, CNTRL, NCOA3, RPL18, SGO2, SPOUT1, SRSF6, PPP3CB, SON, SNX19, EIF2S1, HDGF, MYLK2, RPL4, MIB1, CYBA, GTPBP4, DDX27, HK1, DNAAF10, POP4, PDHA2, EIF2A
